Compound: PD178836
Species: Homo sapiens
Database: Probes & Drugs

Targets (12):
- ADRA1D (adrenoceptor alpha 1D): biochemical pActivity 6.54
- ADRA2A (adrenoceptor alpha 2A): biochemical pActivity 6.0
- ADRA1B (adrenoceptor alpha 1B): biochemical pActivity 6.54
- ADRB2 (adrenoceptor beta 2): biochemical pActivity 4.8
- ADRA2B (adrenoceptor alpha 2B): biochemical pActivity 6.0
- ADRA2C (adrenoceptor alpha 2C): biochemical pActivity 6.0
- HTR1B (5-hydroxytryptamine receptor 1B): biochemical pActivity 7.93
- HTR1A (5-hydroxytryptamine receptor 1A): biochemical pActivity 7.61
- HTR1D (5-hydroxytryptamine receptor 1D): biochemical pActivity 7.61
- ADRB1 (adrenoceptor beta 1): biochemical pActivity 4.92
- HTR1F (5-hydroxytryptamine receptor 1F): biochemical pActivity 7.61
- ADRA1A (adrenoceptor alpha 1A): biochemical pActivity 6.54
